# Endoplasmic reticulum exit site

Organism: Homo sapiens
Source: Enrichr library Jensen COMPARTMENTS
Set type: proteins located in a subcellular compartment
Resource: http://compartments.jensenlab.org/

Genes (10):
- APOB (apolipoprotein B)
- MIA2 (MIA SH3 domain ER export factor 2)
- MIA3 (MIA SH3 domain ER export factor 3)
- MPPE1 (metallophosphoesterase 1)
- PDCD6 (programmed cell death 6)
- PDCD6IP (programmed cell death 6 interacting protein)
- PREB (prolactin regulatory element binding)
- SEC31A (SEC31 homolog A, COPII component)
- TMED5 (transmembrane p24 trafficking protein 5)
- YIPF5 (Yip1 domain family member 5)
